ZNF416 (zinc finger protein 416)
Homo sapiens, ChEA3 tissue library, osteoblast

Content: genes co-expressed with the factor in samples of this tissue

Co-expressed genes (300):
ELMO2, ABRAXAS2, FASTKD5, AMMECR1L, TOR1B, SLC27A4, ZNF597, ZSCAN32, VCPKMT, TMEM41A, DCAF12, FCF1P2, ZNF649, DEGS1, MFAP3, ZNF155, PPP1R8, NRBP1, PITPNB, LUZP1, SDAD1, SPARC, TSSK5P, XBP1, ZNF582,
KPNA1, ZDHHC5, PPP2R2A, PGM3, ZNF30, DYNC1I2, ZSCAN9, PLAC8L1, GSPT2, LYSMD1, ANXA7, SGPL1, NKRF, PARVA, NHLRC1, MARS1, CHMP7, PPP2CB, MAGED2, KPNA3, CENPBD1P, ZBTB49, OCRL, RNF121, XPNPEP1,
ANKRD46, YTHDF2, RRN3, MTMR6, OGFOD1, NPTN, TMED6, SRPRB, E2F3, PRPS1P2, ATG4A, ZFP69B, BRF2, TDG, ATL1, AAR2, SLC3A2, PEX11B, LMAN2L, AC006449.1, AC006449.2, AL022067.1, SMG8, OSBPL11, CNN3,
GTF2H2C_2, YWHAB, ACTN1, ZNF35, AP4B1, XXYLT1, ABCA11P, ZNF625-ZNF20, TBC1D10A, SELENOS, YWHAG, ZNF34, BMS1P16, MCTS2, STRAP, E2F6, CCDC126, NCDN, ACTR2, DDX31, ZNF816, USP14, COPB1, RP11-366M4.11, LINC03124,
PTCHD3P1, SLC1A4, NAF1, C22orf42, WDCP, SLC7A6, NKAPL, PAFAH1B1, CUL2, ZSWIM3, ZNF134, C5orf24, NARS1, DYNC1LI1, ZNF317, ALG6, CAP1, CCNJ, PPP3R1, SORT1, RP4-756H11.5, EIF4ENIF1, PYGB, ZNF671, TMEM217,
ZNF285BP, JADE3, STX12, SMIM13, RAP1GDS1, PLEKHB2, ARHGAP42, CHUK, SNX25P1, ZSCAN21, ZNF878, PKNOX2, ZNF202, TAGLN, MTNAP1, GPR107, TSTD2, RP11-426L16.10, PALD1, PJA1, AC068134.10, RP1-130H16.18, MICAL2, YARS1, ACMSD,
IPPK, UTP14C, EFNA4, PLS3, MMGT1, KBTBD8, ZNF57, SLC37A3, SSC4D, ZNF408, EPS15L1, GORASP2, ZNF547, POSTN, TFCP2, YRDC, NUDT17, C9orf72, LANCL3, SEC24D, TNFAIP1, ABCF2, RGPD3, ANKRD49, CERS5,
ZNF174, DCTN5, SH3GLB1, IPO13, ZBTB6, CHST10, DPY19L2P5, DDX20, TPD52L2, TLCD4-RWDD3, USPL1, GPAT4, CD58, XPO5, RP3-468K18.6, WNK3, DHX36, NOMO2, TTC23, EAF1, WDR1, SIRAL1, WDR82, PAK2, NIPA2,
MYL9, LRP5, RNF14, MAP1LC3B, DUSP8, ZNF614, OTUD6B, DACT1, B3GNT2, NECAP1, EDIL3, VCL, MAPK1, SLC25A20, AADAT, PRKACB, SDC2, CASP3, RNGTT, ABHD17B, C10orf88, TMEM181, GEMIN8P4, ATP13A2, ZNF45,
SEC24B, AFAP1, BMP1, CCN2, ADSS2, LARS2, FMNL3, GOLT1B, RAB14, LYSMD4, TRAF5, MKRN2, IL17D, RP11-835E18.4, WASH4P, ZNF146, ACVR1, AREL1, NOMO1, TOMM40L, ZKSCAN4, ZBTB9, DSP, XKR6, LSM11,
ABHD13, SCYL2, C8orf48, SLC67A2, MSRB3, FOXJ2, TEX261, CFAP157, MTMR2, VIPAS39, DESI2, CALD1, ZC3H7A, RP11-490K7.4, TAF7, EIF1, SLC35C1, FHAD1, GLUD1P3, ARF4, AC005077.14, CD101, ACTR3, TOMM70, ZFP37,
USP46, SACM1L, ABCE1, ELOVL1, AC112497.1, PEA15, URB2, GEMIN5, CTD-2514C3.1, ZNF443, EXTL2, LSG1, MTMR9, CSGALNACT2, DCTD, G3BP2, CDR2, DPH2, ASNS, TMEM267, METTL4, ZNF613, SSH1, PIP4K2C, MSL3
